Transcription factor: EN2 (engrailed homeobox 2)
Species: Homo sapiens
Database: DoRothEA, low-confidence levels D and E
Confidence scale: A (highest, curated) to E (lowest, predicted from motifs or co-expression)

Confidence E, positive mode of regulation (413):
SYT16, ALDH1A2, FAM174C, GABRR2, DNAJB4, HSPH1, MAPK10, LRRC4B, SLC34A1, SLC18A1, VCAM1, MLLT6, FRMPD3, SALL3, GAPDHS, GRAP2, PIAS4, TAL1, FOSB, PPP1R14B, EGF, ALDH1A3, SLC8B1, CCDC180, RIOK2,
BCAS3, NCAPD2, PDE4C, MTHFD2L, PIK3C2A, BRD3, SLU7, LRRC23, TLCD4, SAMHD1, DNAJC3, MFF, SUPT3H, GATA2, NKAIN1, ATP9B, ANKRD28, FBXO9, OTUD4, VWC2, CA14, LINC03040, NFATC4, OR1D2, UNC5A,
GRAMD2B, WDR35, GPRC5C, ANKRD33, CMKLR2, DEXI, OGT, ELL3, CYP3A43, ERVW-1, NDNF, VEPH1, SPAG9, PRSS3, EIF2AK3, SYT10, SMTNL2, PBOV1, KL, KATNAL2, RBFOX3, FTO, RBM4, PRKAG2, CSGALNACT1,
FRG2B, TESK2, STIL, H3C13, NR1I3, KCTD6, IFT172, ZMYM6, HOGA1, PSME3, DEDD, FOXG1, MIGA2, NUDT7, NEK4, SCN4B, HEY2, FRG2, MAP1S, ECE2, H2BC5, SMARCE1, FXYD6-FXYD2, DLG2, CHRD,
USP2, C1S, BRINP2, PKHD1, SLC7A9, SYT1, CNTN5, GJD4, SNX32, BCL7C, CFAP65, PLB1, SCART1, PCNX1, CYP4F2, DAAM2, ACTB, GAB1, HCRT, PDPK1, PODNL1, DUSP21, SLN, RXYLT1, RCOR1,
FAM53C, MTFR1L, GAL3ST1, RBM28, DNTTIP2, AKR1B1, PCID2, ATP6V0A4, KIAA1217, HABP4, GSTCD, WDR46, RAP2B, ANKFN1, APBA2, LTBP1, PCYT1B, SOX6, C10orf90, C1orf122, TXLNB, PGR, CHD1L, C11orf96, KRT80,
PRELID3A, PTPRZ1, RDH5, RIMKLB, SHROOM3, CKMT1B, SNAP91, TMEM45B, NFXL1, LXN, CEPT1, CALM1, RWDD2A, NANP, HAND2, FBXO36, GPBP1, MED22, CMA1, CTNNA2, REG1B, PBX3, ITFG1, SRGAP2, CPEB4,
STK32C, RGS8, DPP8, SPATA6L, TDRKH, C11orf58, PC, MSI2, ADGRG7, OR1G1, STK10, TIPE1, DPH5, PRSS56, NPAS2, CEP55, PFDN6, ACAD8, SLC25A19, PITX1, CDHR1, MED23, KCTD15, TOE1, OR5B12,
PCNX4, COL28A1, SLC17A1, C9orf152, CHIT1, DUSP6, PI4K2A, DDX11, CCDC80, PDE7A, MX1, TNRC6A, FAM222A, TXNRD1, BET1, PRDM10, AHCYL2, SLC22A10, BLOC1S5, TRIP12, CXCL13, SPICE1, TTLL2, OR2H1, MRPS15,
MID2, SEL1L, RNASE9, SAMSN1, RASSF6, LHFPL4, CYP4X1, BRWD3, SPEF2, C1QL1, SYNE1, EPDR1, SCIMP, NRK, DMRTA2, RGL1, PIN4, SLC17A7, TAS2R8, NMRK1, STON2, KIF5B, MFSD11, SFI1, VSIG8,
AMBRA1, TBC1D10A, ACAD10, COL19A1, BARHL2, TMEM69, NID2, GNG8, CRACDL, RICTOR, KCNK1, ZNF280D, CIDEA, HAUS8, GTPBP10, CREM, ARMCX1, SAMD9, CNTD1, EIF3A, CEP152, TLX2, ZRANB1, VWA3A, SLCO1B1,
KMT5C, GJB7, MEPE, SOX30, OR9Q2, ZNF382, CDSN, TRAF2, DPP10, SYCP2L, STAMBP, MEOX1, RGS3, GRK6, PSAT1, HEPH, RCAN1, P2RX6, SCO1, DUSP18, GM2A, GKN2, GIP, PTPRT, ELMOD1,
DCTN4, FXYD6, CEP350, GAP43, USP4, MORC4, MSH6, OTOL1, KCNJ13, TMEM273, TRAPPC11, VPS54, SNCAIP, H6PD, OPN1MW, IGSF21, OSCP1, SND1, ANK2, CFAP61, MMP8, LRCH3, STK35, MSANTD4, ARHGAP22,
PCDHA5, HSPA9, FGF17, USP9Y, TRIM39, MBD4, CLPB, PGAP3, GDA, ACSF3, CCDC3, CRY1, UTY, SATB2, COA3, MMS19, CNGA3, MCRS1, PLP1, MACROD2, CNGB3, MRPL51, EYA2, TAAR2, CRISP2,
LIMK2, SCLT1, TMEM129, REN, MED12L, TCHH, SMIM35, TRIM26, MYO3B, REX1BD, VDAC2, EDARADD, CCPG1, NAALADL2, LDHC, CLDN3, CALCRL, C18orf32, SEC14L1, NUCKS1, BTBD7, HLCS, POMGNT1, VPS16, OR5H14,
TBX4, GSTK1, PICK1, OSTF1, CALCOCO1, THYN1, TMEM74B, UPF1, SLC35F4, LMBRD2, SLC4A8, FBXL7, MEST, ESRRG, AKAP9, CEMP1, SHROOM2, RGMB, DCP1A, PPBP, NKAIN4, MUTYH, KCNA1, MANBA, RETSAT,
OGDHL, TAF9, PPP3CC, PHIP, RTTN, ZDHHC5, RAB3GAP1, CALD1, CTSC, RHO, SYK, FBXL13, STIP1
